Organism: Mus musculus
Source: miEAA, miRTarBase mature

microRNAs (2):
mmu-miR-541-5p, mmu-miR-126a-5p

microRNA set: Fam19a2
